Organism: Homo sapiens
Source: ChEA3 tissue library, urinary
Content: genes co-expressed with the factor in samples of this tissue

Co-expressed genes (300):
EXOC3L2, NUCB1, CASKIN2, RAB11FIP3, ZDHHC1, UBXN6, HPN, VASN, NHERF2, TNFSF12, PPP1R16A, CYS1, PALM, RP5-1187M17.10, EMX1, CACFD1, VPS37D, CTSF, AMN, PDK2, FN3K, TSPAN9, RAB3IL1, TRIM8, OGDH,
SLC2A4RG, TRPV4, DMTN, SOD3, PTH1R, CADM4, HNF1A, SPHK2, SLC43A2, PCSK1N, SORBS3, SMTNL2, HDAC11, APOE, MIR1199, FCGRT, PC, RTKN, CDHR5, USH1C, ESRRA, SLC25A42, SEMA3B, ROGDI, GRHPR,
FXYD2, SLC5A2, BCAM, BIN1, VEGFB, NRXN2, TSPAN33, ALDH4A1, SERPINF2, ACO2, RAB11FIP5, ACADS, OAF, C8orf82, ASS1, PIGQ, AC009014.3, IGFBP4, IMPA2, SCRN2, PDZK1IP1, CSDC2, OGDHL, LDHD, PRR35,
HOGA1, HNF4A, MCRIP2, SMPD1, TNS2, ECHDC3, ADAMTSL2, PEPD, SLC39A5, KLC4, ACBD4, ALDH8A1, ALDOB, GHDC, IQSEC3, HAAO, TOM1, RIPOR1, SMIM24, GLYCTK, NDUFV1, PRR5, CTDSP1, ACAA1, SLC34A3,
MACROD1, STPG3, SLC34A1, SARDH, SLC7A8, RAMP3, TTC38, SLC22A11, SLC22A12, PFN3, DPYS, PARP10, TMEM150A, PRX, RUSF1, SUSD2, CBX7, GLTPD2, SLC22A17, LRRC75B, KHK, CLCN7, AQP1, DDC, KANK3,
ABCC6, SLC22A6, CISH, GATM, ESPN, HDHD3, NAGLU, GPD1, IL17RC, RENBP, AQP7, NHERF4, HABP4, DECR2, KCNQ1, TLN2, FAM151A, DHRS4, ANPEP, PRODH2, PTGER1, NAT8, SNTA1, MAPK8IP1, HPD,
FGFR4, ARSL, TMEM86A, KIF12, MMP24OS, PROC, COQ9, ZNF513, ALAD, HSD17B14, RAPGEF3, CUEDC1, RAB17, CRYL1, RP11-736N17.9, SLC6A19, ECH1, SLC5A10, CHRNA4, TMEM176A, TEKTIP1, ZNF467, MYOM3, HSD11B2, TST,
GJB1, EPHX2, CYP27A1, SLC67A1, BCKDHA, DOK4, DPEP1, GPRC5C, TCN2, SLC39A4, ALPL, SLC9A3, FAM222A, SPNS2, QPRT, MSRA, DNAJC4, CCDC106, AGMAT, ASPDH, SLC13A3, BAIAP2L2, CHST13, MIOX, RAB11B,
FUT6, LRPAP1, RGN, RBP5, NHERF1, MST1, AMDHD2, SYNPO, NFE2L1, CGNL1, SIGIRR, PRAP1, FOLR1, COL18A1, CRAT, SLC7A7, CDH16, LHPP, CHDH, CES2, OPLAH, ACY3, IGFBP7, TRIM50, CXCL14,
ADM2, MLXIPL, MAP1LC3A, MFSD12, ATP6V0C, ACSS1, C1QTNF5, SLC47A2, QDPR, GPX3, BHMT2, DENND1A, CD8B2, SLC39A13, CLTRN, TBC1D13, SLC45A1, CDKN1C, ACMSD, NAPSA, AUH, ARL8A, ACY1, ZER1, BX842568.1,
LLGL2, SLC22A8, LTBP3, LIME1, C1orf115, FAAH, CLCNKB, D2HGDH, CX3CL1, SLC47A1, SHMT1, TKFC, ZNF358, CLYBL, SUSD3, GALNT18, NHLRC4, AOC1, RP11-89K18.1, CDHR2, ACSM2B, BBS1, TMEM82, SEMA4G, THY1,
EFHD1, SIRT3, SLC23A1, KCNAB2, NPR1, HYAL1, FCAMR, AVP, WDR13, TINAG, SLC22A2, ETNK2, PNKD, PMM1, DNAJB2, WDTC1, INSRR, ENPP7, HDAC6, CRY2, NINL, ECHS1, TOLLIP, RASA4B, VWA7

Transcription factor: GLIS2 (GLIS family zinc finger 2)
